Transcription factor: ZFHX4 (zinc finger homeobox 4)
Species: Homo sapiens
Database: ChEA3 tissue library, lung
Content: genes co-expressed with the factor in samples of this tissue

Co-expressed genes (300):
RPL21P112, RP11-465N4.2, RALBP1, TMEM14DP, RP11-771F20.1, HMGB1P45, RCVRN, ZNF497, SPRYD3, SMARCE1P1, LENG9, HSPA8P18, RP11-305B6.1, RP11-434D12.1, FGF9, NCBP3, AOC4P, KBTBD12, BCL2L13, MTND1P15, COL27A1, NPM1P39, DNAAF8, PHKG1, GSTT4,
DAZAP1, RP11-3D23.1, CTRL, GSTM4, CTC-329H14.1, RP11-701I24.1, ST13P5, CFL1, SLC7A9, LRRC58, RP11-546B8.5, E2F6, KCNA4, GTF2IRD1, MRE11, SPDYE21, RNF214, RP11-151F5.2, NPM1P33, RP5-994D16.12, RP11-464D20.2, HSPA8P7, CTD-2290C23.2, GNB1L, ACTG1P17,
AC006335.11, CCDC136, EIF5AP2, HOXA5, RABGGTA, ZNF490, ZNF446, TSHZ3, SYNC, TMEM14B, RP3-342P20.2, DDX50, AGPAT3, RPS6P20, YBX1P10, RBM41, FUT8, AS3MT, MAP1S, MRO, RP11-529H20.3, TIMM8B, YBX1P1, TUBB6, ZFP30,
CYP2B6, LRRC3, C3orf62, GAPDHP72, RUFY2, RP11-162A23.5, HOXB5, RBM43, EEF1A1P4, HDDC2, TBC1D2, RP11-617J18.1, CTD-2192J16.22, TKFC, MIXL1, SNAPC1, KIAA0930, C11orf68, RPL36A-HNRNPH2, RP11-401E5.2, EEF1AKMT3, AC008132.13, EEF1A1P7, GGACT, RP11-347C12.3,
RAX2, FAM222B, POLR3A, COMMD10, FANCM, ZNF675, EIF5P1, BEND6, MLIP, RP11-367E12.4, SLC38A5, MAN2A1, DGCR5, EIF2AK4, CLTCL1, PGAM1, TMEM266, CENPH, CINP, TSGA13, ASNSD1, EEF1A1P22, RPS7P1, SRP72P2, ZNF771,
AC110926.4, RTF1, CPB1, CIB2, RP11-475C16.1, FUT1, MICOS10, MED18, SSTR2, TREH, SRP54-AS1, WBP4, PRR16, CTC-479C5.12, EID2, ZIK1, ANP32B, APBA1, MTF2, GPR161, SLC38A7, FAM114A1, PCDHGA6, USP46, SLC8B1,
PDCD2, MRRF, PDAP1, EIF2D, ZNF618, DYNC1LI1, SRP68, FST, USP22, ST8SIA3, DENND10, MAPKAPK5, F2RL3, SUCLG1, TSLIG3C, HSD17B13, MMAA, ZACN, MAPT, ARHGEF18, POP1, TMEM260, SOX6, ACTG1P14, ZFPM2,
PPP2R5B, ZNF197, RPL21P131, SCAI, AC074019.2, SCO1, AGBL2, RP2, PTPN14, ARHGAP10, BICD1, NFIC, ANGPT4, GOLGA2P11, RFTN2, LASP1NB, ZNF563, KLHL33, RPS7P11, PXDN, MCM9, SRPK2, FRA10AC1, RPS6KL1, ABHD12B,
RP11-358L22.2, CUL5, RDH5, CALM3, SMIM10, C2orf92, RIMS1, PAQR3, SLX4, SF3B2, THY1, TSEN2, CHRNE, SMARCE1, ANKS3, KBTBD6, RP13-130D24.1, MTCO1P25, SLITRK5, FAHD2CP, TCP11L1, SPECC1, PEX2, BAG2, DIP2C-AS1,
KIRREL3, ATG10, YLPM1, PFKM, SIGLEC8, LY6G5B, WASF1, ZNF816, PRDM8, TBC1D3I, PTMA, TCEAL4, P3H1, MIEF1, ARSK, TRIM41, GK5, TRMT5, ZNF208, CCDC43, OR7D2, SYNPO2L, FTSJ3, TPM2, CA6,
TMEM143, PTGR1, GTF2IRD1P1, TYRO3, CWC27, FAM3A, CAP2, STRC, TRPM3, FMN2, DHTKD1, PA2G4, NECTIN3, VPS13D, GDF11, MBD5, MTA3, NFX1, SLC48A1, ANKLE1, SLC7A14, MCFD2, ZHX3, ARHGAP22, SCN8A,
RP11-382A20.3, LRTOMT, PRKN, KCNG4, WNK4, PAQR7, MAGEH1, MAMLD1, ZNF503, CLDN11, EME1, ZNF84, GJC1, HOMEZ, CLDN16, MYPN, HMBS, PPP2R1B, RUNDC1, SRGAP1, MYO19, BCL2L14, POTEF, CCDC27, TNPO1
